# negative regulation of platelet-derived growth factor receptor-alpha signaling pathway

Organism: Macaca mulatta
Source: Gene Ontology annotations
Aspect: biological process
Evidence codes: IEA electronic annotation; ISS sequence or structural similarity

Any process that stops, prevents or reduces the frequency, rate or extent of platelet-derived growth factor receptor-alpha signaling pathway.

Genes annotated directly (1):
- ADIPOQ (adiponectin, C1Q and collagen domain containing): involved in, IEA; ISS

Identifier: GO:2000584
Synonyms: negative regulation of alphaPDGF receptor signaling pathway; negative regulation of PDGF receptor-alpha signaling pathway; negative regulation of platelet-derived growth factor receptor-alpha signalling pathway
Parent terms: is a negative regulation of platelet-derived growth factor receptor signaling pathway; is a regulation of platelet-derived growth factor receptor-alpha signaling pathway
Regulates: negatively regulates platelet-derived growth factor receptor-alpha signaling pathway
